Organism: Homo sapiens
Source: ChEA3 tissue library, lymphatic
Content: genes co-expressed with the factor in samples of this tissue

Co-expressed genes (300):
MT1A, THBD, MT1M, SERTAD1, EMP1, KLF9, ADAMTS1, TRIB1, SOCS3, IL6, RP11-309L24.6, ID4, C11orf96, DOK5, C1QTNF1, CDKN1A, CSRNP1, NR4A1, MEDAG, APOLD1, CCN3, ALKAL2, SOD3, GADD45B, HSPB8,
FSTL3, CSDC2, PI15, DPT, TNFRSF10D, SYNDIG1, CRYAB, KLF4, ITPKC, TGFB3, GASK1A, CSF3, NR4A3, HBEGF, RND3, SORBS1, GNAT1, MT1JP, ATP1A2, CCDC3, CFD, ATF3, PPP1R1A, SLC19A2, CRLF1,
SLC25A1P1, ACKR3, MYC, HSPB7, PDZRN3, CHSY1, LMX1A, EGR1, RNF122, RASL12, RCAN1, RBM24, MGP, PCOLCE2, DEPP1, AOC3, CYB5D1, SCARA5, TMEM70, TEAD3, TAMALIN, ECM2, SELE, APCDD1, MYOC,
GSN, PDLIM3, C2CD4B, MAOB, PHYHIP, SLC25A25, HAPLN2, TENT5B, ZFAND5, MT1HL1, PRELP, GADD45A, THBS4, PLPP3, ITIH5, SLC1A7, PAMR1, CASQ2, DNAJB5, HIGD1AP11, JPH2, DES, CXCL2, PLAC9, CPE,
CNN1, PODN, DAB1, HOXC12, AQP1, KCNK7, NTN1, LHFPL6, SPSB1, MT1E, MT1B, TPM2, MFAP5, FZD7, CCN1, TNMD, SSH1, SMOC2, EDIL3, KCNS2, RXRG, RRAD, HTR2A, HSPB3, FBLN7,
ITGA7, COPZ2, ACKR1, AC108448.2, NEXN, TMOD1, NTRK3, FXYD1, PDZRN4, ANGPTL1, SPARCL1, ZFP36, SFRP1, MYLK, MXRA8, SH3BGR, SGCA, TP53INP2, FILIP1L, OMD, SBSPON, CRISPLD2, RIPPLY2, DSTN, KCNMB1,
EVA1C, HPSE2, CDC37L1, CLEC3B, CAP2, MSX1, TNXB, TIMP4, PNCK, HMGCLL1, SCN4B, INMT, FIBCD1, RPE65, JUNB, KLF11, EBF2, GLT8D2, DTNA, MFAP4, RERG, FBLN1, MYOCD, FOSL2, NPAS4,
ACTG2, OSR2, TBX15, CXCL14, AVPR1A, DBNDD2, CCL8, RGMA, SLIT3, ACTA2, MLF1, SELP, CSRP1, PLN, WNT11, CCL2, RP11-481H12.1, RIIAD1, IRAG1, LEFTY2, PALM, ADAMTS4, TMEM47, TUBAL3, CPXM2,
LGI3, EGR3, CCN5, FBLN2, TIPARP, MYLKP1, PXDC1, ZNF385D, DOC2B, INPP1, TMEM35A, BOC, MMP23A, TPM1, PPP1R14A, IGFBP6, PMP22, MUSTN1, SPEG, ADRA2C, AGTR1, ADAM33, MARK2P6, DLC1, BCL2L2,
PI16, FHL2, PLA2G5, FAM180B, FAM43B, HRCT1, PARM1, SGCG, HSPB2, LMOD1, RPRM, FHL1, MYH11, SLC26A10P, HTR7, CH25H, GSTM5, SLC25A47, ADCY5, HAS2, CHRDL1, MRAS, PALLD, EFEMP2, RBPMS,
EGFLAM, C1QTNF2, ANO1, CRTAP, CEBPD, OGN, SRF, SMARCD3, IFRD1, GAS6, DCUN1D3, LRRN4CL, RSPO3, FERMT2, PPP1R12B, FSTL1, NCS1, HOXC10, SCRG1, SLC25A4, COL16A1, CASKIN2, SBDS, PCDHB4, SBK3,
ITGA8, GPC3, FOXC1, MIDN, SELENOM, PTGS2, NBL1, PPDPFL, NDN, DCN, MT1X, FMOD, GATA6, HR, C1orf198, MSRB3, CNKSR3, GNAL, SLMAP, FGF18, SELENOW, OSBPL1A, DMRT3, SERPINB1, ECRG4

Transcription factor: NFIL3 (nuclear factor, interleukin 3 regulated)
